# Auditory areas

Organism: Mus musculus
Source: Enrichr library Allen Brain Atlas
Set type: genes expressed above or below the brain average in a brain structure
Resource: http://www.brain-map.org/

Up-regulated or higher (301):
Crk, Afap1l1, Ubiad1, Nudt14, Lhfpl1, Timm8b, Ppt1, Mmp27, Prpf39, Mcm7, Pdlim1, ZNF790, Lyar, Sncaip, C19ORF81, Tbccd1, Icam1, Prokr1, Tbx3, Afg1l, Ypel3, Ccdc138, Ccnt1, Glis1, LOC101928220,
Stom, Kat14, TAS2R4, Ywhab, Tmem240, Bbox1, Col24a1, Zfp524, Zbtb10, Cd46, Sh3gl3, C1ORF158, Obi1, Tmem97, Ecd, Fam76a, Itga2b, Eif2b2, Gstm2, Gdf5, Rhoj, Gimap8, Dcaf5, Ifitm3, ZNF169,
Llgl2, Dcbld2, Clk1, KIAA0020, Poc1a, Hic1, Cables1, Taf9, Rbm14, Ifrd1, Brd7, Mphosph6, Txndc15, Luzp2, Gpr21, Gpbar1, Frat1, Ocrl, Gmpr2, Msc, B3gat2, Slc72a1, Snx30, Hoxc11, Phtf2,
Ros1, Polr1d, Isg15, Togaram2, Scn11a, Muc20, C9ORF114, Ppp1r15b, Tead2, Eme1, Dpep3, Cdk19, Sos2, Srp54a, LOC100129924, ZNF717, Gtpbp6, Zbtb8os, Ncoa2, Cish, Rnf130, Myo9b, Tmem247, Gtf3c1, Pth2r,
C11ORF65, Tmpo, Cmklr1, Osbp, Grpr, Zbtb34, Bmal2, Hs3st2, Apbb1, Rad18, Prss16, Ephx2, Vangl1, Slc9a4, Tmem11, Spmap2, Eeig1, Morc3, Tmem196, Egfl8, Polr2f, Tpd52, Cox6b2, Tbl1x, Ier3,
Etfa, Ccna2, P4ha3, Sorcs3, Gtpbp1, Sp4, Niban1, Plekhm3, Lrrc32, Rras, Lag3, Tslp, Pop4, Chd2, Ccl28, Msln, E2f3, Ascc1, Hand1, Tfdp1, Ccdc81, Apbb1ip, Cpa5, Ubox5, Prc1,
Lysmd4, Pemt, Siglecg, Zcchc7, Slc27a5, Anxa9, Cdca2, Pik3r5, Isg20l2, LOC728637, S100a5, P2rx1, BOD1L1, Rhbdf1, Mmadhc, Ash1l, Acap1, Igsf21, Aven, Prss38, Insyn2a, Gnb4, Samd4b, Gmeb1, Ghrl,
Slc10a7, Arhgap26, Esrp1, Zic4, Fam149b, Aire, Otud7b, Rnf138, Pex11a, Vax2, Ucp1, Dzip3, Washc3, Rcbtb1, Zfp281, Cldn17, Taf11, Opn4, CYP4F22, Ifngr1, Myl4, Gzf1, Ep300, Mical1, ZNF280B,
Adam32, Haus2, Gpa33, Wrap53, Insig2, Foxn4, Flywch2, Tns3, Birc2, Bpifb3, Ndfip2, C1ORF210, Ptrh2, Rxfp1, Ambra1, OR5J2, Daam2, Cdc34, Ccl5, Chac1, Tut1, Zc3h6, Spag6, Camk1g, Kcnmb3,
Lima1, Sgcz, Nfs1, Yme1l1, Gjb4, Ccr10, Ergic1, Fgf9, Polr3h, MORC2, Ppp6c, Tbcd, Cav2, Ssh1, Tfe3, Cnot4, Zc3h14, Or2b11, Cyp8b1, Ankzf1, Fam120a, Tsks, Slc12a1, Mindy1, Tspan32,
Gpd2, Lefty2, Tsc1, Arid4b, Tbc1d19, Klhl20, Dus4l, Ankra2, ZNF205, St3gal2, Odad3, Serpini2, Il17ra, Tsku, Wars2, Ercc4, Spaca3, Des, Ift56, Slc35a5, Galnt2, Usp10, Akirin1, Rp9, Taf1a,
Efhb, Rell1, Nyx, Gpr20, Plekhm1, Gstk1, Eed, Scn4a, Ascl2, Samd7, Zfp512, Slc30a4, Tmem190, St6galnac1, Ndufc2, Slc30a7, Gart, Amt, Cd40, Entpd1, Fth1, Gamt, Stmn4, Tmigd1, Hint2,
C16ORF92

Down-regulated or lower (300):
Abcg8, Acacb, Actn2, Adamts4, Adcy7, Adgrb3, Adgre5, Adh7, Aldh1a2, Aldh1l1, Aldh1l2, Ambn, Amigo2, Ampd3, Amy2b, Ano1, Ap2a1, APOBEC3B, Apool, Aqp7, Asf1a, Aspm, Aspn, Aurkb, Axin1,
Bard1, Bcap29, Best1, Brf2, C10ORF128, C10ORF82, C16ORF52, C17ORF98, C1galt1, C2, C5ORF46, Cacna1c, Capn9, Caprin2, Cbx2, Ccdc146, CCDC169-SOHLH2, Ccdc18, Ccl1, Ccndbp1, Ccno, Ccrl2, Cdh3, Cdhr2, Cdk1,
Cdk5r1, Cel, Cela1, Cep63, Cfd, Cited2, Ckap2l, Clrn3, Cma1, Cmklr2, Cmpk2, Cmtm8, Col1a1, Creb3l1, Crebzf, Crip1, Cryba2, Cryzl1, Cst11, CST9L, Ctrc, Ctss, CXORF65, Cyp51, Decr1,
Derl3, Dnmt3b, Dock7, Dph2, Dppa4, Dtx3l, Ebp, Efemp2, Elovl3, Esco2, FAM127A, Fbxo28, Fcer1g, Fchsd1, Fgd1, Fgd4, Fgf14, Fgg, Fibp, Fkbp9, Flt1, Fmo5, G3bp1, Gabrg1, Gbp6,
Gldn, Gli1, Glp1r, Gls, Gmds, Golgb1, Gp2, Gpx7, Hapln2, Hcn3, Hemgn, Hepacam2, Hephl1, Higd1a, Hspb8, Idi1, Igf2bp1, Il17b, Il1r2, Impg2, Inhbc, Isl1, Isl2, Itga3, Itgb3bp,
Kcnq1, KIAA0040, KIAA1217, Kirrel2, Klhl34, Krtcap3, Kyat1, Lcn9, Lctl, Lhfpl3, Lingo4, Lonp2, Lrat, Lrig1, Mageh1, Map3k8, Mapk6, Ebf3, Masp2, Mefv, Mia2, Micall2, Mill2, Mlana, Mob3b,
Mogat2, Mrpl24, Msto1, Myl12b, Myl9, Nanos3, NAT6, Nat8, Nckap5, Nfib, Nipbl, Noxo1, Nr3c1, Nrg4, Nt5c3, Nt5dc2, Nup58, Nutf2, Odf1, Onecut1, OR13C8, OR3A3, Or51e1, Or52l1, Ostc,
P2rx5, Palb2, Papolb, Pde6b, Pdgfd, Pex3, Pglyrp1, Pjvk, Pknox1, Pla2g4a, Plcd1, Plekhn1, Plp2, Pole3, Polr3e, Polr3g, Ppargc1a, Prnd, Prpsap2, Ptgfr, Pttg1ip, Pwp1, Qrfp, Rab13, Rab3il1,
Rai1, Rasip1, Rbbp6, Rec8, Reps1, Rfx3, Rgs9bp, Rhbdd2, Rhebl1, Rhoc, Rhof, Ripk2, Rnaseh2c, Rnf216, Rpn2, Rrad, Rrm2b, Rtl3, S1pr2, Sdcbp2, Sema7a, Serpinf1, Wbp4, Sfr1, Sfswap,
Sh2b2, Sit1, Slamf7, Slc12a8, Slc16a4, Slc1a7, Slc22a13, Slc26a5, Slc29a4, Slc30a10, Slc33a2, Slc34a1, Slc35e1, Slc35f2, Slc44a4, Slc5a2, Slc9a8, Smpd2, Sox17, Spast, Spata20, Spmap2l, Stat1, Stbd1, Stc1,
STRA13, Styxl1, Syap1, Sycp2, Tada2a, Taok2, Tap2, Tas1r3, Tbx2, Tcf15, Tcf7l1, Tchp, Tcl1, Tead1, Tent5a, Tex101, Tfap4, Them5, Tinagl1, Tmem106c, TMEM110-MUSTN1, Tmem176a, Tmem185b, Tmprss11f, Tmtc4,
Tmx3, Tnfsf15, Tomm20, Trim31, Trim9, Tspan4, Uck1, Uck2, Umod, Usp50, Vapb, Vav3, Vcam1, Vwa1, Vwce, Wdfy1, Zcwpw1, Zfhx3, Zfhx4, Zfp560, Zfp687, Zfp775, Zfr, ZNF705A, ZNF778
